# GATA3

Organism: Homo sapiens
Source: miEAA, TransmiR Transcription factors precursor

microRNAs (927):
hsa-mir-3191, hsa-mir-12122, hsa-mir-6715a, hsa-mir-4660, hsa-mir-7844, hsa-mir-4448, hsa-mir-3158-1, hsa-mir-326, hsa-mir-6886, hsa-mir-4794, hsa-mir-129-1, hsa-mir-1200, hsa-mir-6804, hsa-mir-4775, hsa-mir-4265, hsa-mir-4315-2, hsa-mir-4489, hsa-mir-4793, hsa-mir-4492, hsa-mir-8084, hsa-mir-4504, hsa-mir-548au, hsa-mir-548e, hsa-mir-9983, hsa-mir-12119,
hsa-mir-6834, hsa-mir-4668, hsa-mir-5706, hsa-mir-5191, hsa-mir-1229, hsa-mir-5000, hsa-mir-29c, hsa-mir-4762, hsa-let-7c, hsa-mir-3611, hsa-mir-1343, hsa-mir-4319, hsa-mir-2117, hsa-mir-3978, hsa-mir-99a, hsa-mir-3142, hsa-mir-5186, hsa-mir-103a-1, hsa-mir-3161, hsa-mir-3621, hsa-mir-3131, hsa-mir-1226, hsa-mir-6893, hsa-mir-320e, hsa-let-7b,
hsa-mir-4786, hsa-mir-4258, hsa-mir-4721, hsa-mir-5696, hsa-mir-5683, hsa-mir-6736, hsa-mir-4729, hsa-mir-1183, hsa-mir-4659b, hsa-mir-130a, hsa-mir-8089, hsa-mir-367, hsa-mir-548aq, hsa-mir-6860, hsa-mir-3909, hsa-mir-1291, hsa-mir-1-2, hsa-mir-3660, hsa-mir-10525, hsa-mir-1251, hsa-mir-21, hsa-mir-4676, hsa-mir-6070, hsa-mir-186, hsa-mir-6802,
hsa-mir-6510, hsa-mir-198, hsa-mir-5092, hsa-mir-4292, hsa-mir-3121, hsa-mir-3197, hsa-mir-4496, hsa-mir-3181, hsa-mir-4260, hsa-mir-1913, hsa-mir-628, hsa-mir-548am, hsa-mir-5585, hsa-mir-3960, hsa-mir-6529, hsa-mir-6836, hsa-mir-500a, hsa-mir-6752, hsa-mir-4295, hsa-mir-4756, hsa-mir-548aa-2, hsa-mir-4678, hsa-mir-4723, hsa-mir-1182, hsa-mir-144,
hsa-mir-5702, hsa-mir-1271, hsa-mir-3133, hsa-mir-3665, hsa-mir-9902-1, hsa-mir-181b-2, hsa-mir-3160-2, hsa-mir-4670, hsa-mir-4511, hsa-mir-4703, hsa-mir-5009, hsa-mir-4539, hsa-mir-3668, hsa-mir-218-2, hsa-mir-1287, hsa-mir-4763, hsa-mir-4638, hsa-mir-4507, hsa-mir-454, hsa-mir-6827, hsa-mir-6806, hsa-mir-4651, hsa-mir-101-2, hsa-mir-4766, hsa-mir-4675,
hsa-mir-17, hsa-mir-9986, hsa-mir-5694, hsa-mir-3912, hsa-mir-1267, hsa-mir-4706, hsa-mir-26a-1, hsa-mir-942, hsa-mir-1322, hsa-mir-6124, hsa-mir-3622a, hsa-mir-3126, hsa-mir-626, hsa-mir-3670-2, hsa-mir-6822, hsa-mir-212, hsa-mir-466, hsa-mir-193a, hsa-mir-1243, hsa-mir-4691, hsa-mir-3667, hsa-mir-3684, hsa-mir-4276, hsa-mir-4686, hsa-mir-10395,
hsa-mir-5197, hsa-mir-548h-3, hsa-mir-339, hsa-mir-4728, hsa-mir-4435-2, hsa-mir-592, hsa-mir-23c, hsa-mir-3688-2, hsa-mir-5695, hsa-mir-320b-2, hsa-mir-8085, hsa-mir-6895, hsa-mir-6753, hsa-mir-3614, hsa-mir-3115, hsa-mir-613, hsa-mir-5703, hsa-mir-591, hsa-mir-1245a, hsa-mir-4642, hsa-mir-6803, hsa-mir-15b, hsa-mir-659, hsa-mir-4434, hsa-mir-8072,
hsa-mir-3152, hsa-mir-501, hsa-mir-653, hsa-mir-6077, hsa-mir-671, hsa-mir-4732, hsa-mir-4999, hsa-mir-548g, hsa-mir-190a, hsa-mir-6737, hsa-mir-1539, hsa-mir-8057, hsa-mir-558, hsa-mir-1273h, hsa-mir-1207, hsa-mir-9902-2, hsa-mir-4784, hsa-mir-561, hsa-mir-6761, hsa-mir-6801, hsa-mir-4483, hsa-mir-103a-2, hsa-mir-3165, hsa-mir-4278, hsa-mir-1233-1,
hsa-mir-3198-2, hsa-mir-325, hsa-mir-608, hsa-mir-4749, hsa-mir-1234, hsa-mir-181a-2, hsa-mir-302a, hsa-mir-24-1, hsa-mir-4773-2, hsa-mir-759, hsa-mir-557, hsa-mir-4639, hsa-mir-499a, hsa-mir-6741, hsa-mir-4644, hsa-mir-1278, hsa-mir-7106, hsa-mir-3064, hsa-mir-1305, hsa-mir-543, hsa-mir-4690, hsa-mir-5580, hsa-mir-766, hsa-mir-4684, hsa-mir-6883,
hsa-mir-6793, hsa-mir-4493, hsa-mir-3154, hsa-mir-7107, hsa-mir-6755, hsa-mir-937, hsa-mir-548at, hsa-mir-6782, hsa-mir-155, hsa-mir-4646, hsa-mir-5187, hsa-mir-4316, hsa-mir-33a, hsa-mir-3936, hsa-mir-10400, hsa-mir-211, hsa-mir-1286, hsa-mir-641, hsa-mir-6735, hsa-mir-4312, hsa-mir-141, hsa-mir-6877, hsa-mir-4781, hsa-mir-6809, hsa-mir-1279,
hsa-mir-205, hsa-mir-624, hsa-mir-138-2, hsa-mir-486-2, hsa-mir-3650, hsa-mir-3682, hsa-mir-629, hsa-mir-3714, hsa-mir-6515, hsa-mir-5088, hsa-mir-2278, hsa-mir-3166, hsa-mir-630, hsa-mir-8086, hsa-mir-491, hsa-mir-5704, hsa-mir-6851, hsa-mir-32, hsa-mir-4782, hsa-mir-1292, hsa-mir-4506, hsa-mir-6789, hsa-mir-4251, hsa-mir-5698, hsa-mir-761,
hsa-mir-4473, hsa-mir-218-1, hsa-mir-4635, hsa-mir-6812, hsa-mir-6743, hsa-mir-3618, hsa-mir-4683, hsa-mir-6853, hsa-mir-6759, hsa-mir-563, hsa-mir-664b, hsa-mir-635, hsa-mir-6887, hsa-mir-571, hsa-mir-3180-5, hsa-mir-550a-3, hsa-mir-8064, hsa-mir-4529, hsa-mir-4471, hsa-mir-548t, hsa-mir-636, hsa-mir-10526, hsa-mir-6869, hsa-mir-3675, hsa-mir-605,
hsa-mir-639, hsa-mir-1293, hsa-mir-4310, hsa-mir-4463, hsa-mir-548ah, hsa-mir-4666a, hsa-mir-191, hsa-mir-6772, hsa-mir-6076, hsa-mir-6774, hsa-mir-6726, hsa-mir-4669, hsa-mir-4738, hsa-mir-107, hsa-mir-19a, hsa-mir-4515, hsa-mir-3202-1, hsa-mir-876, hsa-mir-550a-1, hsa-mir-675, hsa-mir-6797, hsa-mir-3670-3, hsa-mir-4658, hsa-mir-4804, hsa-mir-4505,
hsa-mir-550b-1, hsa-mir-188, hsa-mir-3128, hsa-mir-4795, hsa-mir-7845, hsa-mir-302d, hsa-mir-1302-3, hsa-mir-4727, hsa-mir-146a, hsa-mir-181a-1, hsa-mir-29b-2, hsa-mir-4645, hsa-mir-552, hsa-mir-4750, hsa-mir-365a, hsa-mir-603, hsa-mir-3179-1, hsa-mir-1825, hsa-mir-4296, hsa-mir-4716, hsa-mir-5587, hsa-mir-940, hsa-mir-3200, hsa-mir-711, hsa-mir-532,
hsa-mir-3153, hsa-mir-632, hsa-mir-93, hsa-mir-660, hsa-mir-4470, hsa-mir-1304, hsa-mir-5006, hsa-mir-548m, hsa-mir-4650-2, hsa-mir-7973-2, hsa-mir-548s, hsa-mir-34b, hsa-mir-625, hsa-mir-3151, hsa-mir-7-1, hsa-mir-4284, hsa-mir-7114, hsa-mir-6873, hsa-mir-6751, hsa-mir-6843, hsa-mir-3155b, hsa-mir-4713, hsa-mir-4438, hsa-mir-4648, hsa-mir-3680-2,
hsa-mir-548ax, hsa-mir-138-1, hsa-mir-4663, hsa-mir-548l, hsa-mir-5094, hsa-mir-3662, hsa-mir-4710, hsa-mir-3934, hsa-mir-383, hsa-mir-1273c, hsa-mir-12131, hsa-mir-5705, hsa-mir-20a, hsa-mir-18a, hsa-mir-301a, hsa-mir-7113, hsa-mir-12121, hsa-mir-1203, hsa-mir-3606, hsa-mir-486-1, hsa-mir-24-2, hsa-mir-6785, hsa-mir-365b, hsa-mir-5189, hsa-mir-6815,
hsa-mir-423, hsa-mir-182, hsa-mir-12136, hsa-mir-1178, hsa-mir-124-1, hsa-mir-548d-2, hsa-mir-3120, hsa-mir-128-2, hsa-mir-4777, hsa-let-7i, hsa-mir-361, hsa-mir-3117, hsa-mir-6512, hsa-mir-4308, hsa-mir-585, hsa-mir-6081, hsa-mir-6820, hsa-mir-6835, hsa-mir-5190, hsa-mir-33b, hsa-mir-4771-1, hsa-mir-4518, hsa-mir-6859-1, hsa-mir-590, hsa-mir-25,
hsa-mir-200c, hsa-mir-320a, hsa-mir-4450, hsa-mir-7848, hsa-mir-4677, hsa-mir-10398, hsa-mir-1302-4, hsa-mir-1538, hsa-mir-4517, hsa-mir-3648-2, hsa-mir-6829, hsa-mir-3139, hsa-mir-7847, hsa-mir-6791, hsa-mir-9898, hsa-mir-330, hsa-mir-7705, hsa-mir-548z, hsa-mir-6811, hsa-mir-216a, hsa-mir-500b, hsa-mir-8078, hsa-mir-663a, hsa-mir-3941, hsa-mir-1253,
hsa-mir-181b-1, hsa-mir-3143, hsa-mir-495, hsa-mir-554, hsa-mir-3677, hsa-mir-4495, hsa-mir-26a-2, hsa-mir-3196, hsa-mir-3177, hsa-mir-16-2, hsa-mir-4741, hsa-let-7a-2, hsa-mir-6738, hsa-mir-3652, hsa-mir-4753, hsa-mir-3176, hsa-mir-6817, hsa-mir-3168, hsa-mir-5047, hsa-mir-362, hsa-mir-935, hsa-mir-302c, hsa-mir-933, hsa-mir-106b, hsa-mir-4263,
hsa-mir-548ac, hsa-mir-6872, hsa-mir-4487, hsa-mir-6825, hsa-mir-147b, hsa-mir-214, hsa-mir-4328, hsa-mir-568, hsa-mir-1270, hsa-mir-4802, hsa-mir-1908, hsa-mir-1252, hsa-mir-6881, hsa-mir-6892, hsa-mir-6749, hsa-mir-421, hsa-mir-6125, hsa-mir-7851, hsa-mir-3926-2, hsa-mir-4534, hsa-mir-6762, hsa-mir-4699, hsa-mir-3678, hsa-mir-4709, hsa-mir-548b,
hsa-mir-3202-2, hsa-mir-3130-2, hsa-mir-570, hsa-mir-3680-1, hsa-mir-10399, hsa-mir-23b, hsa-mir-3194, hsa-mir-6745, hsa-mir-6084, hsa-mir-548j, hsa-mir-3160-1, hsa-mir-619, hsa-mir-4257, hsa-mir-553, hsa-mir-3173, hsa-mir-1302-10, hsa-mir-6784, hsa-mir-6721, hsa-mir-4725, hsa-mir-581, hsa-mir-1469, hsa-mir-3164, hsa-mir-5003, hsa-mir-939, hsa-mir-3183,
hsa-mir-23a, hsa-mir-4519, hsa-mir-146b, hsa-mir-6516, hsa-mir-5188, hsa-mir-6876, hsa-mir-6844, hsa-mir-6818, hsa-mir-4759, hsa-mir-455, hsa-mir-1224, hsa-mir-4466, hsa-mir-6505, hsa-mir-451b, hsa-mir-1238, hsa-mir-3085, hsa-mir-4724, hsa-mir-11181, hsa-mir-4315-1, hsa-mir-132, hsa-mir-3646, hsa-mir-6819, hsa-mir-181d, hsa-mir-3686, hsa-mir-545,
hsa-mir-1228, hsa-mir-6807, hsa-mir-8059, hsa-mir-1284, hsa-mir-1199, hsa-mir-1307, hsa-mir-6766, hsa-mir-7159, hsa-mir-6090, hsa-mir-12118, hsa-mir-4688, hsa-mir-4640, hsa-mir-649, hsa-mir-3179-3, hsa-mir-12115, hsa-mir-6773, hsa-mir-587, hsa-mir-19b-1, hsa-mir-562, hsa-mir-3657, hsa-mir-6840, hsa-mir-6779, hsa-mir-6805, hsa-mir-3140, hsa-mir-4739,
hsa-mir-4789, hsa-mir-7111, hsa-mir-548ap, hsa-mir-3148, hsa-mir-125b-1, hsa-mir-7112, hsa-mir-548h-5, hsa-mir-589, hsa-mir-3610, hsa-mir-4790, hsa-mir-502, hsa-mir-3193, hsa-mir-27b, hsa-mir-6504, hsa-mir-151a, hsa-mir-4695, hsa-mir-4761, hsa-mir-3170, hsa-mir-3155a, hsa-mir-6799, hsa-mir-489, hsa-mir-6882, hsa-mir-548ar, hsa-mir-1245b, hsa-mir-586,
hsa-mir-4307, hsa-mir-1225, hsa-mir-646, hsa-mir-580, hsa-mir-335, hsa-mir-4774, hsa-mir-133a-1, hsa-mir-643, hsa-mir-2116, hsa-mir-548c, hsa-mir-4744, hsa-mir-4485, hsa-mir-627, hsa-mir-3651, hsa-mir-4653, hsa-mir-642b, hsa-mir-6863, hsa-mir-4659a, hsa-mir-3922, hsa-mir-6748, hsa-mir-4530, hsa-mir-4259, hsa-mir-548a-3, hsa-mir-3674, hsa-mir-3666,
hsa-mir-1236, hsa-mir-128-1, hsa-mir-3691, hsa-mir-4641, hsa-mir-3146, hsa-mir-4472-2, hsa-mir-658, hsa-mir-12117, hsa-mir-1227, hsa-mir-6786, hsa-mir-3179-2, hsa-mir-4714, hsa-mir-105-1, hsa-mir-4760, hsa-mir-4708, hsa-mir-6728, hsa-mir-2861, hsa-mir-611, hsa-mir-4655, hsa-mir-3174, hsa-mir-6833, hsa-mir-6769a, hsa-mir-3670-1, hsa-mir-1289-1, hsa-mir-6879,
hsa-mir-135b, hsa-mir-302b, hsa-mir-4457, hsa-mir-555, hsa-mir-3134, hsa-mir-1914, hsa-mir-3654, hsa-mir-6513, hsa-mir-4270, hsa-mir-5087, hsa-mir-6499, hsa-mir-620, hsa-mir-3649, hsa-mir-30e, hsa-mir-199b, hsa-mir-4772, hsa-mir-6509, hsa-mir-8075, hsa-mir-1915, hsa-mir-3935, hsa-mir-484, hsa-mir-6875, hsa-mir-199a-1, hsa-mir-3199-2, hsa-mir-4538,
hsa-mir-1302-5, hsa-mir-6733, hsa-mir-30a, hsa-mir-4304, hsa-mir-6852, hsa-mir-451a, hsa-mir-6854, hsa-mir-767, hsa-mir-384, hsa-mir-1306, hsa-mir-378a, hsa-mir-3137, hsa-let-7a-3, hsa-mir-575, hsa-mir-7976, hsa-mir-6069, hsa-mir-1976, hsa-mir-601, hsa-mir-11401, hsa-mir-4771-2, hsa-mir-621, hsa-mir-4484, hsa-mir-1184-1, hsa-mir-4636, hsa-mir-4289,
hsa-mir-10523, hsa-mir-9-1, hsa-mir-583, hsa-mir-6859-3, hsa-mir-3158-2, hsa-mir-105-2, hsa-mir-569, hsa-mir-6816, hsa-mir-6884, hsa-mir-4522, hsa-mir-3927, hsa-mir-652, hsa-mir-3132, hsa-mir-8073, hsa-mir-934, hsa-mir-10393, hsa-mir-8082, hsa-mir-4733, hsa-mir-4523, hsa-mir-650, hsa-mir-6889, hsa-mir-623, hsa-mir-4769, hsa-mir-5010, hsa-mir-10522,
hsa-mir-3664, hsa-mir-30c-1, hsa-mir-12126, hsa-mir-4679-2, hsa-mir-4526, hsa-mir-223, hsa-mir-4474, hsa-mir-7109, hsa-mir-4742, hsa-mir-1303, hsa-mir-4701, hsa-mir-5684, hsa-mir-5193, hsa-mir-1537, hsa-mir-1910, hsa-mir-28, hsa-mir-378h, hsa-mir-3913-2, hsa-mir-6839, hsa-mir-922, hsa-mir-92a-1, hsa-mir-26b, hsa-mir-7854, hsa-mir-6855, hsa-mir-4650-1,
hsa-mir-22, hsa-mir-6506, hsa-mir-3150b, hsa-mir-4537, hsa-mir-4633, hsa-mir-3125, hsa-mir-320c-2, hsa-mir-5581, hsa-mir-6848, hsa-mir-4488, hsa-mir-760, hsa-mir-3167, hsa-mir-6778, hsa-mir-2909, hsa-mir-3163, hsa-mir-320b-1, hsa-mir-126, hsa-mir-6763, hsa-mir-10396a, hsa-mir-3135a, hsa-mir-4745, hsa-mir-610, hsa-mir-1233-2, hsa-mir-582, hsa-mir-7156,
hsa-mir-606, hsa-mir-4524a, hsa-mir-5584, hsa-mir-6764, hsa-mir-4803, hsa-mir-27a, hsa-mir-4439, hsa-mir-7150, hsa-mir-3655, hsa-mir-3136, hsa-mir-4700, hsa-mir-548f-1, hsa-mir-3162, hsa-mir-1290, hsa-mir-4785, hsa-mir-6878, hsa-mir-4787, hsa-mir-3615, hsa-mir-548p, hsa-mir-30b, hsa-mir-1282, hsa-mir-3124, hsa-mir-142, hsa-mir-3184, hsa-mir-6796,
hsa-mir-648, hsa-mir-6857, hsa-mir-6787, hsa-mir-3175, hsa-mir-7162, hsa-mir-612, hsa-mir-4298, hsa-mir-6079, hsa-mir-6888, hsa-mir-4437, hsa-mir-6814, hsa-mir-374b, hsa-mir-3156-1, hsa-mir-6775, hsa-mir-5192, hsa-mir-4436b-1, hsa-mir-3926-1, hsa-mir-2277, hsa-mir-1180, hsa-mir-3605, hsa-mir-3658, hsa-mir-6073, hsa-mir-200b, hsa-mir-7855, hsa-mir-616,
hsa-mir-1205, hsa-mir-342, hsa-mir-3973, hsa-mir-181c, hsa-mir-1302-2, hsa-mir-5689, hsa-mir-4796, hsa-mir-550b-2, hsa-mir-34c, hsa-mir-6502, hsa-mir-6850, hsa-mir-200a, hsa-mir-3144, hsa-mir-584, hsa-mir-199a-2, hsa-mir-4503, hsa-mir-607, hsa-mir-6849, hsa-mir-6716, hsa-mir-95, hsa-mir-324, hsa-mir-6511b-1, hsa-mir-5697, hsa-mir-6744, hsa-mir-6842,
hsa-mir-7849, hsa-mir-550a-2, hsa-mir-9851, hsa-mir-6754, hsa-mir-374a, hsa-mir-5001, hsa-mir-6777, hsa-mir-548v, hsa-mir-4679-1, hsa-mir-4256, hsa-mir-4657, hsa-mir-548o-2, hsa-mir-6847, hsa-mir-4512, hsa-mir-647, hsa-mir-6894, hsa-mir-3692, hsa-mir-6740, hsa-mir-644a, hsa-mir-15a, hsa-mir-378i, hsa-mir-5692b, hsa-mir-196a-2, hsa-mir-5093, hsa-mir-4736,
hsa-mir-3150a, hsa-mir-125b-2, hsa-mir-16-1, hsa-mir-331, hsa-mir-614, hsa-mir-6866, hsa-mir-6132, hsa-mir-100, hsa-mir-483, hsa-mir-3619, hsa-mir-661, hsa-mir-6810, hsa-mir-762, hsa-mir-3919, hsa-mir-6514, hsa-mir-4314, hsa-mir-125a, hsa-mir-6734, hsa-mir-4269, hsa-mir-4513, hsa-mir-1288, hsa-mir-6771, hsa-mir-6730, hsa-mir-345, hsa-mir-4435-1,
hsa-mir-148b, hsa-mir-548u, hsa-mir-425, hsa-mir-3141, hsa-mir-4751, hsa-mir-4280, hsa-mir-3122, hsa-mir-4748, hsa-mir-4252, hsa-mir-6750, hsa-mir-6795, hsa-mir-6071, hsa-mir-4765, hsa-mir-505, hsa-mir-1244-2, hsa-mir-548an, hsa-mir-4654, hsa-mir-3929, hsa-mir-202, hsa-mir-12125, hsa-mir-12130, hsa-mir-7850, hsa-mir-7852, hsa-mir-4720, hsa-mir-4425,
hsa-mir-3921, hsa-mir-7974
